Organism: Homo sapiens
Source: miEAA, miRPathDB GO Biological process mature

microRNAs (9):
hsa-miR-21-5p, hsa-miR-615-3p, hsa-miR-365a-3p, hsa-miR-424-5p, hsa-miR-497-5p, hsa-miR-195-5p, hsa-miR-15b-5p, hsa-miR-6838-5p, hsa-miR-15a-5p

microRNA set: protein targeting to lysosome
